ZNF560 (zinc finger protein 560)
Homo sapiens, GTRD 20.06

Method: at least one ChIP-seq meta-cluster of the factor in the promoter, -1000 to +100 bp from the transcription start site

Bound genes (58):
- AAGAB (alpha and gamma adaptin binding protein)
- AC135050.5
- AC135457.1
- ADA (adenosine deaminase)
- ALDOA (aldolase, fructose-bisphosphate A)
- ANGPTL6 (angiopoietin like 6)
- CACNG2 (calcium voltage-gated channel auxiliary subunit gamma 2)
- CAPN2 (calpain 2)
- CAPN9-AS1 (CAPN9 antisense RNA 1)
- COPB1 (coat protein complex I subunit beta 1)
- CROCCP3 (CROCC pseudogene 3)
- CWC25 (CWC25 spliceosome associated protein)
- ENSG00000154874
- ENSG00000233225
- ENSG00000234688
- ENSG00000240052
- ENSG00000254929
- ENSG00000267321
- EXOSC2 (exosome component 2)
- FES (FES proto-oncogene, tyrosine kinase)
- GOLGA3 (golgin A3)
- GPR6 (G protein-coupled receptor 6)
- HAPLN2 (hyaluronan and proteoglycan link protein 2)
- HMGA1 (high mobility group AT-hook 1)
- IQCH (IQ motif containing H)
- KAT8 (lysine acetyltransferase 8)
- LAMP3 (lysosome associated membrane protein 3)
- LHFPL3 (LHFPL tetraspan subfamily member 3)
- LINC-PINT (long independently transcribed non-coding RNA, p53 induced transcript)
- LTBP2 (latent transforming growth factor beta binding protein 2)
- MED21 (mediator complex subunit 21)
- MEMO1P4 (MEMO1 pseudogene 4)
- MKLN1 (muskelin 1)
- MTO1 (mitochondrial tRNA translation optimization 1)
- NAA16 (N-alpha-acetyltransferase 16, NatA auxiliary subunit)
- NCKAP1L (NCK associated protein 1 like)
- NLE1 (notchless homolog 1)
- NOL6 (nucleolar protein 6)
- OLFM2 (olfactomedin 2)
- OSBPL1A (oxysterol binding protein like 1A)
- PDE4C (phosphodiesterase 4C)
- PGRMC1 (progesterone receptor membrane component 1)
- PHPT1 (phosphohistidine phosphatase 1)
- PITPNC1 (phosphatidylinositol transfer protein cytoplasmic 1)
- RND1 (Rho family GTPase 1)
- RNF130 (ring finger protein 130)
- RPS20P17 (ribosomal protein S20 pseudogene 17)
- RRN3P1 (RRN3 pseudogene 1)
- SH2B2 (SH2B adaptor protein 2)
- SIX5 (SIX homeobox 5)
- SPEG (striated muscle enriched protein kinase)
- SYCE2 (synaptonemal complex central element protein 2)
- TIGD7 (tigger transposable element derived 7)
- TRIM15 (tripartite motif containing 15)
- TRIM67 (tripartite motif containing 67)
- TTC1 (tetratricopeptide repeat domain 1)
- WNT8A (Wnt family member 8A)
- Y_RNA
